Organism: Homo sapiens
Source: Harmonizome dataset GeneSigDB Published Gene Signatures
Set type: PubMedID
Association: gene-PubMedID associations by PubMedID of publication reporting gene signature
Measurement: association by data aggregation

Genes (10):
C5 CASP7 EPS15 IL6R PLAT RAB27A SEMA4D TOP1 TXK UBE2I

Set: 14678979-figure3b
Study: PMID:14678979
Link: http://genesigdb.org/genesigdb/signaturedetail.jsp?signatureId=14678979-figure3b
